Phenotype: fragmented mitotic spindle pole body
Species: Schizosaccharomyces pombe
Database: PomBase single-locus phenotype annotations
Description: A cell phenotype observed in the vegetative growth phase of the life cycle in which the mitotic spindle pole body is broken into fragments.
Identifier: FYPO:0001475
Synonyms: fragmented mitotic SPB; fragmented spindle pole body during mitotic cell cycle; fragmented spindle pole body during vegetative growth; mitotic spindle pole body fragmentation
Parent terms: is a abnormal mitotic spindle pole body morphology; is a fragmented spindle pole body

Genes whose perturbation gives this phenotype (3):
- ppc89 (protein Ppc89): ppc89-1-550 (partial_amino_acid_deletion, Overexpression, microscopy) PMID:38985524; ppc89-L756P,I770V (amino_acid_mutation, Not assayed or wild type, microscopy) PMID:39471327; ppc89-4 (amino_acid_mutation, Not assayed or wild type, microscopy) PMID:39471327; 1 more
- vps32 (ESCRT-III subunit protein Vps32): vps32delta (deletion, microscopy) PMID:22682253
- vps4 (AAA family ATPase Vps4): vps4delta (deletion, microscopy) PMID:22682253
